MARK3 (microtubule affinity regulating kinase 3)
Homo sapiens, KEA3, PhosphoSitePlus 2021 library

Content: substrates from PhosphoSitePlus

Substrates (6):
PPP1R2, FEZ1, MEF2C, MARK3, CDC25C, ARHGEF2
